Organism: Homo sapiens
Source: Harmonizome dataset COMPARTMENTS Curated Protein Localization Evidence Scores
Set type: cellular component
Association: protein-cellular component associations by integrating evidence from manual literature curation
Measurement: association by literature curation

Genes (2):
- GAR1 (GAR1 ribonucleoprotein)
- NOP10 (NOP10 ribonucleoprotein)

Gene set: box h/aca rnp complex
A ribonucleoprotein complex that contains an RNA of the box H/ACA type, a subtype of the small nucleolar RNA (snoRNA) family. RNA pseudouridylation (isomerization of uridine to pseudouridine) is the major, and most likely the ancestral, function of H/ACA RNPs, although some have evolved other functions. Pseudouridylation targets include both large and small ribosomal RNAs (rRNAs), and on U2 small nuclear RNA (U2 snRNA). (Gene Ontology, GO_0072588)
